# LINC02847

Organism: Homo sapiens
Source: Enrichr library lncHUB lncRNA Co-Expression
Set type: genes whose expression correlates most with the named gene across public RNA-seq samples
Resource: https://amp.pharm.mssm.edu/lnchub/

Genes (100):
- ABCA9 (ATP binding cassette subfamily A member 9)
- ADAM12 (ADAM metallopeptidase domain 12)
- ADAMTS2 (ADAM metallopeptidase with thrombospondin type 1 motif 2)
- ADAMTS7 (ADAM metallopeptidase with thrombospondin type 1 motif 7)
- ADGRA2 (adhesion G protein-coupled receptor A2)
- ANGPTL2 (angiopoietin like 2)
- BMP1 (bone morphogenetic protein 1)
- BOC (BOC cell adhesion associated, oncogene regulated)
- C1QTNF2 (C1q and TNF related 2)
- CALHM2 (calcium homeostasis modulator family member 2)
- CALHM5 (calcium homeostasis modulator family member 5)
- CCN4 (cellular communication network factor 4)
- CD248 (CD248 molecule)
- CHSY1 (chondroitin sulfate synthase 1)
- CLMP (CXADR like cell adhesion molecule)
- COL14A1 (collagen type XIV alpha 1 chain)
- COL16A1 (collagen type XVI alpha 1 chain)
- COL1A2 (collagen type I alpha 2 chain)
- COL3A1 (collagen type III alpha 1 chain)
- COL5A1 (collagen type V alpha 1 chain)
- COL5A2 (collagen type V alpha 2 chain)
- COL5A3 (collagen type V alpha 3 chain)
- COL6A1 (collagen type VI alpha 1 chain)
- COL6A2 (collagen type VI alpha 2 chain)
- COL6A3 (collagen type VI alpha 3 chain)
- DCHS1 (dachsous cadherin-related 1)
- DCN (decorin)
- DDR2 (discoidin domain receptor tyrosine kinase 2)
- DPT (dermatopontin)
- EBF1 (EBF transcription factor 1)
- EBF2 (EBF transcription factor 2)
- EMILIN1 (elastin microfibril interfacer 1)
- EVC2 (EvC ciliary complex subunit 2)
- FAP (fibroblast activation protein alpha)
- FBN1 (fibrillin 1)
- FBXL7 (F-box and leucine rich repeat protein 7)
- FKBP14 (FKBP prolyl isomerase 14)
- FKBP7 (FKBP prolyl isomerase 7)
- FKBP9 (FKBP prolyl isomerase 9)
- FLRT2 (fibronectin leucine rich transmembrane protein 2)
- FSTL1 (follistatin like 1)
- GAS1 (growth arrest specific 1)
- GLT8D2 (glycosyltransferase 8 domain containing 2)
- GPX8 (glutathione peroxidase 8 (putative))
- HIC1 (HIC ZBTB transcriptional repressor 1)
- HSPA12B (heat shock protein family A (Hsp70) member 12B)
- IHO1 (interactor of HORMAD1 1)
- ISLR (immunoglobulin superfamily containing leucine rich repeat)
- ITM2A (integral membrane protein 2A)
- KANK2 (KN motif and ankyrin repeat domains 2)
- LAMA2 (laminin subunit alpha 2)
- LAMA4 (laminin subunit alpha 4)
- LGALS1 (galectin 1)
- LIX1L (limb and CNS expressed 1 like)
- LOXL1 (lysyl oxidase like 1)
- LOXL2 (lysyl oxidase like 2)
- LPAR1 (lysophosphatidic acid receptor 1)
- LRP1 (LDL receptor related protein 1)
- LRRC17 (leucine rich repeat containing 17)
- MAFB (MAF bZIP transcription factor B)
- MAPK7 (mitogen-activated protein kinase 7)
- MEOX1 (mesenchyme homeobox 1)
- MEOX2 (mesenchyme homeobox 2)
- MFAP4 (microfibril associated protein 4)
- MMP14 (matrix metallopeptidase 14)
- MMP2 (matrix metallopeptidase 2)
- MRC2 (mannose receptor C-type 2)
- NID1 (nidogen 1)
- OLFML2B (olfactomedin like 2B)
- OLFML3 (olfactomedin like 3)
- P3H1 (prolyl 3-hydroxylase 1)
- PCDH18 (protocadherin 18)
- PCOLCE (procollagen C-endopeptidase enhancer)
- PDE7B (phosphodiesterase 7B)
- PDGFRB (platelet derived growth factor receptor beta)
- PLXDC1 (plexin domain containing 1)
- POSTN (periostin)
- PRRX1 (paired related homeobox 1)
- PRSS35 (serine protease 35)
- PTGFR (prostaglandin F receptor)
- PXDN (peroxidasin)
- RAB3IL1 (RAB3A interacting protein like 1)
- RBFOX2 (RNA binding fox-1 homolog 2)
- RCN3 (reticulocalbin 3)
- RECK (reversion inducing cysteine rich protein with kazal motifs)
- S1PR2 (sphingosine-1-phosphate receptor 2)
- SCARA5 (scavenger receptor class A member 5)
- SERPINH1 (serpin family H member 1)
- SH3PXD2B (SH3 and PX domains 2B)
- SNAI2 (snail family transcriptional repressor 2)
- SYDE1 (synapse defective Rho GTPase activating protein 1)
- THBS4 (thrombospondin 4)
- TIMP2 (TIMP metallopeptidase inhibitor 2)
- TRAM2 (translocation associated membrane protein 2)
- TRIL (TLR4 interactor with leucine rich repeats)
- TSHZ3 (teashirt zinc finger homeobox 3)
- TWIST1 (twist family bHLH transcription factor 1)
- TWIST2 (twist family bHLH transcription factor 2)
- UBTD2 (ubiquitin domain containing 2)
- VIT (vitrin)
